# Day 3 post-MI 2 Mouton Et Al. 2018

Organism: Homo sapiens
Source: Enrichr library MAGNET 2023
Set type: genes differentially expressed in disease samples or models against controls
Resource: https://magnet-winterlab.herokuapp.com/

Genes (1067):
SURF2, NEXN, PTP4A3, TSPAN33, SRPX2, PDGFA, CCL4, RGS5, PGLYRP4, LYL1, ADARB1, SGCE, MAP2, ATP1A2, GNG7, PAK3, PCDHGA4, SCN7A, PALLD, EPS8L2, FZD6, DOCK1, NFATC2, TAOK3, EPAS1,
ARMCX2, MYO18A, FSTL1, JAM3, CST3, PLD1, SHE, MYH6, TSC22D2, PARM1, FGD5, MYOZ2, ADCY6, DNAJA4, ACACB, MYOC, ANK2, ADAMTS2, JPH2, NINL, CUEDC1, STARD8, BAG3, SLC10A6, S1PR5,
FOSB, NDRG2, COL6A2, CMAHP, MYH11, HSPA1A, C2, DNM1, APBB1, TUBB2B, WTIP, ALPK1, GKAP1, SLC35F5, PGM5, TEC, CDR2, ATP9A, ZHX3, ZKSCAN4, ADAMTS14, ANKRD35, MAP1B, PDGFB, THRA,
DLG4, COL6A1, PTCH1, DLC1, PPRC1, MFAP4, LRIG3, ADAM22, AFAP1L2, CRYM, HSPB6, EPN2, METRNL, FAT1, RGS12, SERPINF1, TMCC2, UTP14C, ADCY7, APOD, FXYD6, MAFK, LZTS2, MYO6, LGALSL,
ITSN1, PPARGC1A, FBF1, TBX20, ARHGEF5, MXRA8, HRH1, PDZD2, SMOC2, LMOD1, PLEKHA5, REPS2, BTBD3, ZBTB20, PCSK6, ENDOU, GALNT16, INMT, INTU, FNDC7, FZD4, NAALAD2, FOSL1, PIP4K2A, CDC42EP1,
ATP8B2, PDE4C, PKIA, PEG3, ITPR2, MN1, ST3GAL3, ARHGAP6, RAMP2, IQSEC2, LUZP1, ARHGEF12, MEIS2, LTBP4, SLC9A9, RHOBTB3, SPAG9, MAPRE3, NYNRIN, C1QTNF6, TMEM176B, CD300LG, PRSS23, MYADM, AMOTL1,
ITGA10, PLCB4, LYVE1, SYNE1, PKD1, UST, COQ10B, FERMT2, FAM131A, FRZB, MMRN1, GRAP, SEMA6A, B4GALT4, ZFPM2, GIMAP6, MGP, ALPL, CDC42BPB, AKAP12, SFRP1, CORO2B, CLSTN1, COL15A1, POSTN,
MARVELD1, ILDR2, AHDC1, ASAP2, MTMR11, KLHL31, SPTBN1, TEAD2, PTPRB, COL14A1, KLHL23, MRAS, NRIP3, CACNB2, SNCG, DPYSL3, EFEMP1, PARVA, SYNE2, CLEC10A, RAB3GAP2, FCGRT, ITGBL1, LGI4, ANGPTL2,
CRISPLD2, CFHR2, ZMYND15, SLAMF9, CDC6, ECM2, SATB2, EXOC6B, EVC2, ID3, SMTN, COL4A4, ABLIM3, RARRES2, DOCK6, TESC, RASL12, PPP1R9A, BICC1, RASGRF2, CCDC80, ADAMTSL2, KANK1, TNFSF12, CRIP2,
TBX2, PLXNA4, CACHD1, NES, HSPH1, EBF4, PCDHGA7, SLCO2B1, NRBP2, COL3A1, EHD4, DOK4, TICAM1, SESN1, PPP1R15A, CNOT12, ALDH7A1, COL8A1, AGMO, ELMO1, ASB2, FLT1, ZSWIM6, ABCG2, ZFHX3,
COL5A1, SCARNA17, ADAMTS12, PROS1, IGFBP5, PDE4A, TRNP1, SNX30, CX3CL1, TRIM24, EBF1, CFH, VEGFC, H19, CBFA2T3, MTMR10, GALNT15, ATP10D, EPHB4, CXCL12, CLEC14A, RBP7, RORA, EPHA4, IER2,
NREP, RGL3, TAC4, EBF2, IER5L, MID2, DNAJB1, PSD3, FRMD6, KHDRBS3, RPH3AL, COL1A1, SLC12A2, SERPING1, TMOD2, TRAF5, PLEKHA6, DCN, NPR1, CERKL, GBGT1, LEPR, PKP4, MCF2L, TNFRSF12A,
FXYD1, TSHZ3, UNC5B, TNNT2, JUND, VPS13B, SORBS1, NXPE4, IFNB1, ENG, TCF7L1, HSPA8, SMARCD3, KCTD6, CHPF, MFGE8, BCO2, ZBTB4, ELMOD3, TIMP4, FLNC, LRP6, ADAMTS5, PCOLCE2, SARDH,
ENTREP1, RYR2, SCN3A, MECOM, BTG2, ARHGAP22, LMCD1, GRIP2, PCDHGA10, DSP, HS3ST3A1, TTN, JAM2, SERINC3, KLHL38, ABCA9, PROM1, HOMER2, RHOJ, TNS1, DPT, TTC3, NLRC4, DAB2IP, CTTNBP2NL,
ETV1, ACTN2, BMAL1, JUP, SNCAIP, CEP68, COL6A3, TMEM64, TMEM44, BMP2, IL27RA, COLEC12, SPRY1, CERS4, SH3PXD2B, CMYA5, F2R, LPIN1, OSMR, SNX8, EPHX1, BMPER, MXRA7, KLHL7, OGN,
TMCC3, GARNL3, TRPV4, MYL9, SLC43A3, HPGD, SVEP1, CDC42BPA, C1QTNF1, PTPN21, ETS1, NEO1, PI16, ANTXR1, OASL, PLA2G2D, PTK2, GIMAP4, SHROOM4, SPARCL1, PCDH19, HRCT1, PCDHAC2, PYROXD2, LIMA1,
MEDAG, PCDH18, CHRNB2, NFATC4, RASL11A, LAMB1, RERE, DCLRE1C, MYL3, RBMS2, SMO, UNC45B, THSD7A, JUN, PRSS12, HMGCS2, LRP5, ABL2, CLEC1A, DCBLD2, NID1, MEIS1, GPRC5C, PDGFRL, EEF2K,
PRDM9, TINAGL1, CP, TSPAN7, PRELP, CD81, TACC1, RBP1, LRRC3, MYH10, MMP15, AXL, PIANP, NRG2, RTN4RL1, LAMB2, TPM2, LYNX1, DMWD, PBX3, DDR2, UACA, MB21D2, BCAR1, CYB561,
EGFL7, KLF9, FOXN3, CDH24, BCL2, SPATS2, ADAM33, ATOSA, ARMCX6, DMD, ASGR2, RAB11FIP5, RTN2, PLS3, ISLR, NSMF, RHOC, A4GALT, ABCA12, RHBDF1, MEF2C, MEOX2, CPEB1, TSPAN12, TJP1,
HSPA1B, PLCG1, DACT1, EPHA2, CPQ, SMARCA2, FOS, TMEM71, MAPK12, AQP1, BMP6, COL5A2, UNC13B, HR, DMPK, FIBIN, EPS8, F2RL1, PEAR1, SMTNL2, NFIB, ATP8B1, BMPR1A, SMAGP, PAMR1,
SH3PXD2A, SLC4A3, CYP4B1, ELOVL7, RBM15, COL12A1, HMG20A, ABCA6, APLNR, CAPN11, PIK3C2B, PLIN4, CACNA1C, HTRA3, ARSB, NOTCH3, PLA2G4B, EVA1A, PCDH11X, MAT2A, TPPP, VPS37B, ARAP3, SORD, HBEGF,
RGMB, PODXL, PTPRM, PDLIM1, SCRN1, THBD, C1QTNF9, PDGFRA, MAGI1, LILRA5, PPL, PIAS2, C1QTNF5, CASQ2, KIF7, ELN, ACTA2, NXF1, NFIA, SYDE2, STIM2, CD207, TRIM2, PUM1, LRRC32,
MTTP, PRKCG, FAM111A, PLSCR4, FMO2, PXDC1, GPM6B, FNDC1, XRCC2, TUBB2A, ATP1B2, CLEC3B, EDIL3, PLXNB1, TYRO3, KLF4, LAG3, BANK1, ATP2A3, MMP2, LOX, SSPN, MAP3K4, DGKD, LIFR,
DKK3, NID2, ANKRD44, UTRN, AMIGO1, KLF2, MB, ITIH5, SLC18B1, SDC2, PLXNA3, PLEKHG5, KIF19, MID1, KANK2, IRS1, PRICKLE2, GRHL1, CLIC5, KCNQ4, PLTP, PRCP, LIMS2, LAMA3, CILP,
CD34, TNXB, PCDHGA11, CDH11, DPF3, TMTC1, ART3, USP24, CDKN1C, MFSD6, PRDM16, KLHL13, PREX2, TCF21, CRIM1, AKAP8L, ENPP3, EHD2, INSIG1, STAC, TANC2, GAS1, MGA, ABCC9, CHD9,
HSP90AA1, IGFBP4, PDE1A, TFR2, FZD8, SYT7, ARHGAP39, MYOM1, PHACTR2, ARID1A, CRIP1, SOX18, COL4A1, OPHN1, EML1, ARC, RPS6KL1, TMEM176A, TSPAN2, PPIC, CACNA1A, ADRB2, EMP2, PAPLN, HSPA12A,
SNRK, RWDD3, RYK, SAMD4A, PCDH17, TAF7, MSRB3, TRIM65, HIGD1B, GFPT2, ABLIM1, ALOX5, ETL4, SBF2, RCAN2, HES1, NFIX, ANKS1A, TLN2, DNM3, PLEKHH2, GAS6, EPS15, CALHM2, FRY,
FGFR3, AXIN2, EPHX3, NR3C2, IGFBP7, CTSF, ADCY9, SPARC, CH25H, KCNJ8, GNA15, PTPDC1, SLC39A10, NEDD4, OSBPL5, KCNB1, SORBS3, NOP58, REV1, AFAP1L1, FBLN1, SHANK3, ITGA7, TMEM37, LTC4S,
ACTC1, TENM3, TRIP6, RASD1, PMP22, DTX3, THBS3, IL17RC, INSR, LTBP1, HEG1, CD74, NHSL2, SPN, MTUS1, CHD3, LHFPL6, NPHP3, ID1, LDB2, ARHGAP29, IGSF9, SNX9, SOX7, SERPINB8,
ACSL3, ID4, CFI, THBS2, ABHD6, TUFT1, ZBTB16, CCDC85B, NT5DC3, TTC28, TNNC1, RAPGEF3, DENND2C, FAM13A, TGFB1I1, CPED1, BLNK, CDCP1, FBN1, COL8A2, ARHGEF6, CEACAM1, PPP1R12C, NRARP, PMEPA1,
HNRNPH1, PALMD, ARHGEF17, ZCCHC14, SOD3, ITGA11, MRC2, CPE, COL16A1, CREB5, TLR9, MEOX1, PPARG, GLUL, CADM1, SLC29A1, USHBP1, SPECC1L, RCN3, IGSF10, CHP2, FXYD2, TMEM204, SEMA6D, NAV1,
TSPAN18, MYCBP2, PARD3B, CAMK2A, ARL4D, DNMBP, C5AR1, GPR155, SLC22A17, SLC26A10P, B3GALNT1, RGS7BP, SELENBP1, LAMA5, SPATS2L, EIF4E, CYGB, RECK, SNORD49A, SEMA3G, MYLIP, GLCCI1, FEM1C, JAG2, GFRA1,
FRMD4B, ILDR1, DST, HDAC11, ANKRD23, FILIP1, SULF1, FMO1, RASAL2, ZDHHC8, HPGDS, TBC1D30, FGD2, RTN1, SLC8A2, TGFBR2, TNFSF13B, FOXC1, SYP, ARHGAP4, RAB6B, AOC3, HSPA1L, PLXDC2, SACK1G,
EML6, PCSK5, GPIHBP1, LUM, LMBR1, CD163, DNAJB4, TEK, ARHGEF40, MYL4, RASGRP3, NFIC, LMOD2, RAB3A, GAS2L3, IRF4, MCTS2, PLCE1, GATA2, COL4A3, FMO5, FOLR2, DNAJA1, TPPP3, YAP1,
GJC1, HMCN1, CREB3L2, PPP1R13B, SPNS2, MSRB2, PTPRF, OBSCN, PDK4, ZDHHC1, ADAMTS10, RGS4, HECTD2, KIF1B, ENPP2, CHST7, TIMD4, NRIP2, LTBP2, BEND3, SLC14A1, MEIS3, CEP170, ARMCX3, KIF26A,
ACTR3, TRAK1, ADD3, TIE1, SCN2B, MPP2, HSPB1, ANO1, TGFBR3, BCAM, CLEC11A, SOX13, NPB, ENPEP, PEG10, COL1A2, AIF1L, ZCCHC24, SLC23A2, TRIM47, SNORD17, ARL5B, NHERF2, TACC2, PRPF40B,
MPDZ, AMZ1, TNIP2, CABLES1, AKAP1, TIMP3, MYOM2, MPRIP, IL17RD, MYLK, SCNN1A, FHL1, ADAMTS1, FGFR1, COMP, DES, IGF2, LIPE, CD300E, PDGFD, ARHGEF10, EEF1A2, ARHGEF15, LYPD3, ATF3,
CD55, NRAP, MATN2, ATG4C, AMIGO2, CD83, NBL1, SYNPO2, JMJD1C, CCND1, ZBTB10, TLR5, AGPAT3, SERPINF2, THRSP, SORBS2, PFKM, CTIF, SLC3A1, MAOA, ENTPD2, ROCK2, CLDN19, GFRA2, PCOLCE,
LDLRAD4, PRKG1, EGFLAM, IMPACT, MAGED1, LBX2, TSPAN9, NUAK1, HYAL1, LAMA2, EBF3, SEMA3B, ABAT, EGFR, C4B, ADAMTSL3, OCIAD2, TMEM132C, BGN, TANC1, PPP1R3F, RHOB, VANGL1, BTNL9, IL33R,
KIFC3, RAB11FIP3, CAMK2N1, FBLN5, EGR1, CTNND1, RBFOX2, FBLN2, DCHS1, NCALD, SRL, C4A, TTLL7, STAU2, CYP27A1, MCC, TSPAN15, DHX34, DOCK9, C3AR1, PARD3, PLCD1, SRGAP2, ST8SIA6, GARIN4,
AOAH, GSTA3, MAPT, REP15, CCL7, GGT5, AREG, MICAL2, ICA1, TAL1, HSPG2, SMPDL3B, CEBPD, GRB10, CCL11, MYRF, TRPM3, VPS37D, MYCT1, MUSTN1, ASPN, ACVRL1, LMO1, MYO18B, SULT1A1,
PCDHGA2, THSD1, CBX6, PLN, KBTBD11, FAT4, PCDHGA12, DENND5B, CC2D2A, ACSS2, LAMA4, MAST4, RDH5, NUP98, AMOTL2, STOX2, EFNB1, MGLL, DPEP1, MARK1, MYL2, VTN, FKBP9, PDE3A, STXBP1,
PLA2R1, STARD13, ADRB1, DUSP8, SFRP2, IGSF23, COL4A5, ACE, BMPR2, GSN, NCOA3, VWA1, NTN1, MYO7A, LEP, TNNI3, SMAD1
